Organism: Homo sapiens
Source: Enrichr library ARCHS4 Kinases Coexp
Set type: genes whose expression correlates most with the named gene across public RNA-seq samples
Resource: http://amp.pharm.mssm.edu/archs4

Genes (299):
AC004754.3, AC011530.4, AC104131.1, AC104651.2, AC133551.1, ACAA2, ACSM3, ADCY10, ADCY2, ADORA1, AFP, AGPAT1, AKR1D1, AL590762.7, ALPK3, ANKMY2, ANKRD20A18P, ANKRD6, AP000344.4, APOA1, APOA2, APOA4, ARSL, ASH2L, ATF7IP2,
ATXN7L2, AVIL, BEX1, BNIP3P13, BP-21264C1.1, BP-2189O9.2, BPIFA2, BRME1, BTNL2, C19orf84, C2CD2L, C2orf42, C2orf76, CAMSAP3, CAPN12, CATSPER3, CD99, CDC42EP4, CFI, CHD1L, CITED1, CLCN3, CLCNKA, CLEC18A, CLEC18B,
CLEC18C, CLEC4M, CLN3, CLPX, CLUL1, CMAS, CNTFR, COL2A1, CORO2A, CPNE5, CPT2, CPZ, CREB3L4, CT55, CTC-260E6.9, CTCFL, CTD-2265D6.2, CTD-2528L19.3, CTD-2545M3.6, CTDSP2, CTPS2, CTSV, CYMP, DCAF4L2, DDX53,
DERL1, DET1, DNAI7, DPF2, DSCR4, DSCR8, ENPP7P11, ESRRB, ETNK2, EXOC1, EXOC3L4, F8, FAM153B, FAM162B, FAM178B, FAM227B, FATE1, FBXL7, FBXO28, FGG, FIRRM, FMO1, FMO4, FRG1FP, FRMPD1,
FSHR, GAGE1, GAGE2A, GARIN5A, GATA1, GATA4, GATA5, GATA6, GATM, GCFC2, GLRB, GLUD2, GMPR, GOLGA5, GSTA1, GSTA2, GZF1, HAUS3, HERC2P2, HFM1, HLTF, HMGCS2, HORMAD1, IARS2, IFT52,
IGSF23, IGSF3, IL11RA, IMPA1, INHBB, INSRR, INTS6L, ISYNA1, ITPRIP, JAM2, JMJD7, KAT2A, KCNIP3, KDM4D, KIAA1210, KIF2C, KLHL32, LCT, LEAP2, LIMS2, LRIF1, LUZP4, MAGEB1, MAGEB17, MAP2K5,
MAP3K4, MARCHF11, MATR3, MGST2, MLYCD, MRPL28, MTCL1, MTG1, MYRIP, NAA11, NBR1, NFE2L3P1, NFRKB, NFS1, NOSTRIN, NRK, NTRK1, NUDT10, OR51B5, P4HTM, PCMT1, PCNPP1, PDCD6IP, PDHA1, PDIA5,
PDK3, PDZK1, PGAM1P2, PGM3, PHF8, PIDD1, PIGT, PITRM1, PKN2, PLA2G12B, PLCL2, POTEB3, PPFIBP2, PPP1R14A, PPP4R1L, PRAME, PRDX6, PRKAR2B, PRKD1, PRND, PRPF38A, PRSS53, PTGR1, PWWP3B, RASAL1,
RBMXL2, REEP6, RFWD3, RGN, RHAG, RHOXF2, RMND1, RNASE4, RNF17, RNF183, RNPS1P1, RP1-130H16.18, RP1-172N19.1, RP1-203P18.1, RP1-206D15.5, RP1-27O5.3, RP11-122L4.2, RP11-126O22.1, RP11-1365D11.1, RP11-184J23.2, RP11-241F15.1, RP11-392E22.5, RP11-392E22.9, RP11-501C14.7, RP11-736N17.11,
RP11-93M12.1, RPL17P22, RPL29P14, RPL29P2, RXRB, SAGE1, SCN7A, SEMA4B, SERPINA5, SERPINF1, SIRT4, SLC12A4, SLC25A1P5, SLC27A6, SLC30A10, SLC38A10, SLC7A6OS, SLC8B1, SMIM1, SMLR1, SMPD4P1, SMYD2, SNTA1, SNX18P8, SNX18P9,
SOAT2, SPAG5, SPART, SPESP1, SPG7, SPTLC3, STK33P1, STYXL1, SULT1A2, SUSD3, TAFA4, TELO2, THNSL1, TJP2, TLE2, TMCO6, TMEM168, TMEM222, TMEM26, TMEM41A, TOE1, TOGARAM1, TP53TG3F, TRIM50, TSC2,
TSPEAR, TTLL12, UGGT2, URAHP, URGCP, USP6NL, VCL, VENTXP3, VPS35, WARS2, WFS1, XPC, ZBTB14, ZBTB49, ZFAND5, ZNF134, ZNF212, ZNF436, ZNF571, ZNF616, ZNF707, ZNF772, ZNF875, ZPBP

Gene list: AMHR2 human kinase ARCHS4 coexpression
